# RBM15 (RNA binding motif protein 15)

Organism: Homo sapiens
Source: ChIP-Atlas target genes
Method: ChIP-seq peaks within 1 kb of the transcription start site, averaged over public experiments; at most 1,000 genes are listed

Genes ranked by mean peak score (121):
- H3C2 (H3 clustered histone 2)
- H1-2 (H1.2 linker histone, cluster member)
- SPATC1L (spermatogenesis and centriole associated 1 like)
- MTRNR2L2 (MT-RNR2 like 2 (pseudogene))
- WDR74 (WD repeat domain 74)
- H1-4 (H1.4 linker histone, cluster member)
- H2BC5 (H2B clustered histone 5)
- MTRNR2L8 (MT-RNR2 like 8 (pseudogene))
- H3C13 (H3 clustered histone 13)
- H2BC18 (H2B clustered histone 18)
- H4C15 (H4 clustered histone 15)
- H4C14 (H4 clustered histone 14)
- H3C15 (H3 clustered histone 15)
- H3C14 (H3 clustered histone 14)
- H2BC11 (H2B clustered histone 11)
- H2AC11 (H2A clustered histone 11)
- H2BC21 (H2B clustered histone 21)
- H2AC20 (H2A clustered histone 20)
- H2BC8 (H2B clustered histone 8)
- H2AC8 (H2A clustered histone 8)
- H1-3 (H1.3 linker histone, cluster member)
- H4C11 (H4 clustered histone 11)
- H2AC19 (H2A clustered histone 19)
- H2AC18 (H2A clustered histone 18)
- H4C5 (H4 clustered histone 5)
- H4C3 (H4 clustered histone 3)
- TOP3B (DNA topoisomerase III beta)
- SIRT4 (sirtuin 4)
- H2AC21 (H2A clustered histone 21)
- HSPA5 (heat shock protein family A (Hsp70) member 5)
- POLDIP3 (DNA polymerase delta interacting protein 3)
- H4C12 (H4 clustered histone 12)
- ADARB1 (adenosine deaminase RNA specific B1)
- C12orf57 (chromosome 12 open reading frame 57)
- H2BC17 (H2B clustered histone 17)
- H2AC17 (H2A clustered histone 17)
- DNAJB4 (DnaJ heat shock protein family (Hsp40) member B4)
- KMT2A (lysine methyltransferase 2A)
- H2BC12 (H2B clustered histone 12)
- H2AC12 (H2A clustered histone 12)
- EGR1 (early growth response 1)
- PAXBP1 (PAX3 and PAX7 binding protein 1)
- MRPL40 (mitochondrial ribosomal protein L40)
- HIRA (histone cell cycle regulator)
- SFPQ (splicing factor proline and glutamine rich)
- H3C4 (H3 clustered histone 4)
- H2BC7 (H2B clustered histone 7)
- H2AC7 (H2A clustered histone 7)
- ACTB (actin beta)
- EIF1 (eukaryotic translation initiation factor 1)
- H3C10 (H3 clustered histone 10)
- PRDX1 (peroxiredoxin 1)
- NBPF1 (NBPF member 1)
- POU2F3 (POU class 2 homeobox 3)
- H3-3B (H3.3 histone B)
- GBA1 (glucosylceramidase beta 1)
- NUP214 (nucleoporin 214)
- NME8 (NME/NM23 family member 8)
- POLR2J3 (RNA polymerase II subunit J3)
- GPR137 (G protein-coupled receptor 137)
- BAD (BCL2 associated agonist of cell death)
- MAT2A (methionine adenosyltransferase 2A)
- ATF4 (activating transcription factor 4)
- PRAME (PRAME nuclear receptor transcriptional regulator)
- MED15 (mediator complex subunit 15)
- BRD2 (bromodomain containing 2)
- TUBA1B (tubulin alpha 1b)
- H2BC12L (H2B clustered histone 12 like)
- H2BC4 (H2B clustered histone 4)
- H2AC6 (H2A clustered histone 6)
- TOR1AIP1 (torsin 1A interacting protein 1)
- WASHC2C (WASH complex subunit 2C)
- H1-5 (H1.5 linker histone, cluster member)
- HNRNPA2B1 (heterogeneous nuclear ribonucleoprotein A2/B1)
- UBC (ubiquitin C)
- RPL11 (ribosomal protein L11)
- HNRNPH1 (heterogeneous nuclear ribonucleoprotein H1)
- PKNOX1 (PBX/knotted 1 homeobox 1)
- FAM53C (family with sequence similarity 53 member C)
- CDC25C (cell division cycle 25C)
- RPL12 (ribosomal protein L12)
- LRSAM1 (leucine rich repeat and sterile alpha motif containing 1)
- SDF2L1 (stromal cell derived factor 2 like 1)
- UBE2L3 (ubiquitin conjugating enzyme E2 L3)
- ATF3 (activating transcription factor 3)
- FTH1 (ferritin heavy chain 1)
- H2BC26 (H2B clustered histone 26)
- H2AC25 (H2A clustered histone 25)
- SERPINB9 (serpin family B member 9)
- TRUB2 (TruB pseudouridine synthase family member 2)
- COQ4 (coenzyme Q4)
- TRMT2A (tRNA methyltransferase 2A)
- RANBP1 (RAN binding protein 1)
- RAB36 (RAB36, member RAS oncogene family)
- H2AX (H2A.X variant histone)
- RPS8 (ribosomal protein S8)
- XKR7 (XK related 7)
- H2BC13 (H2B clustered histone 13)
- H2AC13 (H2A clustered histone 13)
- RSPH14 (radial spoke head 14 homolog)
- KDM3B (lysine demethylase 3B)
- SLC38A2 (solute carrier family 38 member 2)
- H4C2 (H4 clustered histone 2)
- HEXIM1 (HEXIM P-TEFb complex subunit 1)
- IER5 (immediate early response 5)
- CBX3 (chromobox 3)
- TATDN3 (TatD DNase domain containing 3)
- NSL1 (NSL1 component of MIS12 kinetochore complex)
- ARHGAP4 (Rho GTPase activating protein 4)
- MOB1B (MOB kinase activator 1B)
- GLUL (glutamate-ammonia ligase)
- SRSF2 (serine and arginine rich splicing factor 2)
- MFSD11 (major facilitator superfamily domain containing 11)
- RTL10 (retrotransposon Gag like 10)
- GNB1L (G protein subunit beta 1 like)
- GADD45A (growth arrest and DNA damage inducible alpha)
- SCRIB (scribble planar cell polarity protein)
- H2BC14 (H2B clustered histone 14)
- H2AC14 (H2A clustered histone 14)
- MYLIP (myosin regulatory light chain interacting protein)
- NOTCH1 (notch receptor 1)
